selenium compound metabolic process
Gallus gallus, Gene Ontology annotations

The chemical reactions and pathways involving compounds that contain selenium, such as selenocysteine.

Identifier: GO:0001887
Synonyms: selenium compound metabolism; selenium metabolic process; selenium metabolism
Parent terms: is a metabolic process
Aspect: biological process
Evidence codes: IEA electronic annotation

Genes annotated directly: involved in, IEA (5):
- PSTK (phosphoseryl-tRNA kinase)
- SEPSECS (Sep (O-phosphoserine) tRNA:Sec (selenocysteine) tRNA synthase)
- SECISBP2 (SECIS binding protein 2)
- EEFSEC (eukaryotic elongation factor, selenocysteine-tRNA specific)
- CTH (cystathionine gamma-lyase)
